# dense core granule

Organism: Drosophila melanogaster
Source: FlyBase phenotype annotations (phenotypic class, or the anatomical structure affected)

Genes whose perturbation gives this phenotype (3):
- Appl (beta amyloid protein precursor-like): Appl<d> (male limited) PMID:40676215
- Rab2 (Rab2): Rab2<Δ1> (larval stage) PMID:33852866
- Pect (Phosphoethanolamine cytidylyltransferase): Pect<omb593> (adult stage, progressive, somatic clone) PMID:30737130
